Organism: Schizosaccharomyces pombe
Source: PomBase single-locus phenotype annotations

Genes whose perturbation gives this phenotype (21):
- cbp7 (protein Cbp7): cbp7delta (deletion, cell growth assay) PMID:34634819
- egt1 (ergothioneine biosynthesis protein Egt1): egt1delta (deletion, cell growth assay) PMID:27005325
- cbp8 (protein Cbp8): cbp8delta (deletion, cell growth assay) PMID:34634819
- sty1 (mitogen-activated protein kinase Sty1): sty1delta (deletion, cell growth assay) PMID:27005325
- cbp3 (ubiquinol cytochrome-c reductase assembly protein Cbp3): cbp3delta (deletion, cell growth assay) PMID:22349564
- trx1 (thioredoxin Trx1): trx1delta (deletion, cell growth assay) PMID:27005325
- gsa1 (glutathione synthetase large and small subunit Gsa1): gsa1delta (deletion, cell growth assay) PMID:27005325
- cbp6 (respiratory chain complex assembly protein Cbp6): cbp6delta (deletion, cell growth assay) PMID:22349564
- gcs1 (glutamate-cysteine ligase Gcs1): gcs1delta (deletion, cell growth assay) PMID:27005325
- pma1 (P3-type proton ATPase Pma1): pma1-1 (amino_acid_mutation, Not assayed or wild type, cell growth assay) PMID:2832071
- ppr6 (PPR-repeat protein ppr6): ppr6delta (deletion, cell growth assay) PMID:28334955
- mug178 (mitochondrial 37S ribosomal protein bS1m): mug178delta (deletion, cell growth assay) PMID:34634819
- srx1 (sulfiredoxin): srx1delta (deletion, cell growth assay) PMID:27005325
- sod1 (superoxide dismutase Sod1): sod1delta (deletion, cell growth assay) PMID:27005325
- hmt2 (sulfide-quinone oxidoreductase): hmt2delta (deletion, cell growth assay) PMID:27005325
- sod2 (manganese superoxide dismutase): sod2delta (deletion, cell growth assay) PMID:27005325
- oxa101 (translocase Oxa101): oxa101delta (deletion, cell growth assay) PMID:16911509
- cox18 (protein Cox18): cox18delta (deletion, cell growth assay) PMID:16911509
- pcs2 (phytochelatin synthetase): pcs2delta (deletion, cell growth assay) PMID:27005325
- ctt1 (catalase A): ctt1delta (deletion, cell growth assay) PMID:27005325
- mrh5 (RNA helicase): mrh5delta (deletion, cell growth assay) PMID:34634819

Phenotype: normal growth on antimycin A
A phenotype in which vegetative cell population growth is normal (i.e. indistinguishable from wild type) in a medium containing antimycin A.
Identifier: FYPO:0001437
Synonyms: normal cell population growth in presence of antimycin A; normal cell population growth on antimycin A; normal vegetative cell population growth on antimycin A
Parent terms: is a normal vegetative cell population growth
